# abnormal testis physiology

Organism: Mus musculus (genes given as human orthologs)
Source: Harmonizome dataset MPO Gene-Phenotype Associations
Set type: phenotype
Association: gene-phenotype associations from phenotyping studies of knockout mice
Measurement: association by various assays depending on phenotype

any functional anomaly of the male reproductive glands (Mammalian Phenotype Ontology, MP_0004884)

Genes (22):
TNF, CELF1, LHCGR, NKX2-1, NR0B2, MEI4, ACSBG1, GAL, SIRT1, CSF1R, GHR, FSHR, LGR4, SLC14A1, FADS2, CSF1, GSX1, ADRA1B, VIP, LDHC, PLD6, KIF1C

Link: http://www.informatics.jax.org/searches/Phat.cgi?id=MP:0004884
